Organism: Mus musculus
Source: Gene Ontology annotations
Aspect: molecular function
Evidence codes: IEA electronic annotation; ISO sequence orthology; ISS sequence or structural similarity

Genes annotated directly (1):
- Slc7a11 (solute carrier family 7 (cationic amino acid transporter, y+ system), member 11): enables, ISS; IEA; ISO

GO term: L-kynurenine transmembrane transporter activity
Enables the transfer of L-kynurenine from one side of a membrane to the other.
Identifier: GO:0140926
Parent terms: is a L-amino acid transmembrane transporter activity
